microRNA set: regulation of muscle cell differentiation
Species: Mus musculus
Database: miEAA, miRPathDB GO Biological process mature

microRNAs (1):
- mmu-miR-2861
